Organism: Caenorhabditis elegans
Source: WormEnrichr library Coexpression Predicted GO Cellular Component 2018
Set type: genes predicted for the term from their co-expression with genes already linked to it

Genes (101):
apc-11, arv-1, baf-1, bir-1, blos-4, bud-31, C08B6.8, C27H6.8, C43E11.9, cks-1, cox-5A, csc-1, csn-5, cyn-11, cyn-12, dhfr-1, dib-1, dlc-1, dnc-6, dnj-23, dnj-9, dpy-30, dss-1, elb-1, elof-1,
emg-1, evl-18, F54E7.9, fndc-1, glb-26, grp-1, hel-1, his-72, hmg-5, hsb-1, htz-1, kbp-2, kbp-3, kbp-4, kbp-5, kin-10, lido-9, lin-37, lin-54, lsm-1, lsm-3, lsm-4, lsm-6, mdf-2, mdt-18,
memb-1, mif-3, mrg-1, mrps-16, orc-2, phip-1, pmlr-1, pot-1, ran-1, rbm-22, rbx-1, repo-1, rnp-2, rnp-3, rpb-10, rpb-11, rpb-12, rpb-5, rpb-6, rpb-7, rpb-8, rsp-2, rsp-4, rsp-6, sftb-6,
ska-1, smo-1, snr-1, snr-3, snr-4, snr-5, snr-6, snrp-3, snu-13, spcs-2, ssup-72, T01C3.2, T13F2.2, taf-10, taf-13, tipn-1, ubc-9, ubl-5, ufm-1, utp-11, W09C3.4, W09G3.8, Y39B6A.3, Y48A6B.3, Y57E12AL.6,
ZK856.11

Gene list: DNA-directed RNA polymerase I complex (GO:0005736)
